# cellular response to sodium dodecyl sulfate

Organism: Sus scrofa
Source: Gene Ontology annotations
Aspect: biological process
Evidence codes: IEA electronic annotation

Any process that results in a change in state or activity of a cell (in terms of movement, secretion, enzyme production, gene expression, etc.) as a result of a sodium dodecyl sulfate (SDS) stimulus.

Genes annotated directly (1):
- ZNF16 (zinc finger protein 16): involved in, IEA

Identifier: GO:0072707
Synonyms: cellular response to SDS
Parent terms: is a response to sodium dodecyl sulfate; is a cellular response to oxygen-containing compound
